regulation of G protein-coupled receptor signaling pathway
Dictyostelium discoideum, Gene Ontology annotations

Any process that modulates the frequency, rate or extent of G protein-coupled receptor signaling pathway.

Identifier: GO:0008277
Synonyms: regulation of G protein coupled receptor protein signaling pathway; regulation of G protein coupled receptor protein signalling pathway; regulation of G-protein coupled receptor protein signaling pathway; regulation of G-protein coupled receptor protein signalling pathway; regulation of G-protein-coupled receptor protein signalling pathway; regulation of GPCR protein signaling pathway
Parent terms: is a regulation of signal transduction
Regulates: regulates G protein-coupled receptor signaling pathway
Child terms with annotated genes: negative regulation of G protein-coupled receptor signaling pathway (16); positive regulation of G protein-coupled receptor signaling pathway (1); regulation of adenosine receptor signaling pathway (1); regulation of adenylate cyclase-activating G protein-coupled receptor signaling pathway (20)
Aspect: biological process
Evidence codes: IDA direct assay; IEA electronic annotation; IMP mutant phenotype

Genes annotated directly (8):
- carA-1 (G-protein-coupled receptor): involved in, IDA PMID:11264536
- carA-2 (G-protein-coupled receptor): involved in, IDA PMID:11264536
- gchA (GTP cyclohydrolase I): involved in, IDA PMID:8619862
- icmA-1 (prenylcysteine methyltransferase): acts upstream of or within, IMP PMID:17699599
- icmA-2 (prenylcysteine methyltransferase): acts upstream of or within, IMP PMID:17699599
- phlp1 (phosducin-like protein): acts upstream of or within, IMP PMID:14517243 | involved in, IMP PMID:16135826; IEA
- pldB (phospholipase D1): acts upstream of or within, IMP PMID:20950684
- yakA (DYRK family protein kinase): involved in, IMP PMID:11410593

Further genes annotated to more specific terms (28):
- ada (adenosine deaminase)
- adcB (C2 calcium-dependent membrane targeting domain-containing protein)
- adcC (C2 calcium-dependent membrane targeting domain-containing protein)
- ctnA (component of the counting factor complex)
- dagA (PH domain-containing protein)
- DDB_G0270858 (hypothetical protein)
- DDB_G0273033 (hypothetical protein)
- DDB_G0274041 (hypothetical protein)
- DDB_G0278897 (hypothetical protein)
- DDB_G0282583 (hypothetical protein)
- DDB_G0286173 (hypothetical protein)
- DDB_G0286817 (hypothetical protein)
- DDB_G0286931 (hypothetical protein)
- dio3 (thyroxine 5'-deiodinase)
- gefB (Ras guanine nucleotide exchange factor)
- gefM (Ras guanine nucleotide exchange factor)
- gpaI (G-protein subunit alpha 9)
- hbx9 (homeodomain containing protein)
- krsA (MST subfamily kinase)
- mpl1 (leucine-rich repeat-containing protein)
- pde7 (cAMP phosphodiesterase)
- pdsA (cAMP phosphodiesterase)
- piaA (cytosolic regulator of adenylate cyclase)
- pkaR (protein kinase A regulatory subunit)
- psenA (peptidase A22 family protein)
- psenB (peptidase A22 family protein)
- rasC (Ras GTPase)
- stlA (beta-ketoacyl synthase family protein)
